Organism: Homo sapiens
Source: DisGeNET, all sources
Class: Disease or Syndrome

Score 0.3 or more (3):
SLC36A2 SLC6A19 SLC6A20

Score 0.1 to 0.3 (10):
- ACADM (acyl-CoA dehydrogenase medium chain)
- AMT (aminomethyltransferase)
- GCSH (glycine cleavage system protein H)
- GLDC (glycine decarboxylase)
- IVD (isovaleryl-CoA dehydrogenase)
- PCCA (propionyl-CoA carboxylase subunit alpha)
- PCCB (propionyl-CoA carboxylase subunit beta)
- PRODH (proline dehydrogenase 1)
- ALDH4A1 (aldehyde dehydrogenase 4 family member A1)
- MCCC2 (methylcrotonyl-CoA carboxylase subunit 2)

Score below 0.1, mostly text-mined (1):
SLC6A18

Disease: HYPERGLYCINURIA (disorder)
UMLS: C0543541
